carboxylic acid catabolic process
Canis lupus familiaris, Gene Ontology annotations

The chemical reactions and pathways resulting in the breakdown of carboxylic acids, any organic acid containing one or more carboxyl (-COOH) groups.

Identifier: GO:0046395
Synonyms: carboxylic acid breakdown; carboxylic acid catabolism; carboxylic acid degradation
Parent terms: is a carboxylic acid metabolic process; is a small molecule catabolic process
Child terms with annotated genes: sulfur amino acid catabolic process (5); aromatic amino acid catabolic process (20); branched-chain amino acid catabolic process (19); N-acetylneuraminate catabolic process (5); leukotriene catabolic process (1); dicarboxylic acid catabolic process (14); monocarboxylic acid catabolic process (92); proteinogenic amino acid catabolic process (78); non-proteinogenic amino acid catabolic process (11)
Aspect: biological process
Evidence codes: IBA biological aspect of ancestor; IEA electronic annotation

Genes annotated directly (4):
- PON2 (paraoxonase 2): involved in, IBA
- PON3 (paraoxonase 3): involved in, IBA
- PON1 (paraoxonase 1): involved in, IBA; IEA
- ACADSB (acyl-CoA dehydrogenase short/branched chain): involved in, IEA

Further genes annotated to more specific terms (183):
A0A8I3MR17, A0A8I3N502, A0A8I3N6Q9, A0A8I3NG07, A0A8I3NLM8, A0A8I3NXQ5, A0A8I3P3N0, A0A8I3PQX3, A0A8I3PX09, A0A8I3Q2X4, A0A8I3Q8U0, A0A8I3RTH1, A0A8I3RWV7, A0A8I3RZB1, A0A8I3S1C9, A0A8I3S5T9, A0A8I3S8Y2, AADAT, AASS, ABAT, ABCD1, ABCD2, ABCD3, ABCD4, ABHD1,
ABHD2, ABHD3, ACAA1, ACAA2, ACAD11, ACADL, ACADM, ACADS, ACADVL, ACAT1, ACMSD, ACOT7, ACOT8, ACOX1, ACOX2, ACOX3, ACOXL, ACSF3, ADTRP, AFMID, AGMAT, AGXT, AGXT2, ALDH18A1, ALDH1L1,
ALDH1L2, ALDH4A1, ALDH5A1, ALDH6A1, AMDHD1, AMDHD2, AMT, ASS1, AUH, BCAT2, BCKDHA, BDH2, BLMH, CBS, CDO1, CPT1A, CPT1B, CPT1C, CPT2, CROT, CRYL1, CRYM, CYP26A1, CYP26B1, CYP26C1,
DAO, DBT, DCXR, DDAH1, DDO, DECR1, DECR2, DHTKD1, DLAT, DLD, DPEP2, ECHDC1, ECHDC2, ECHS1, ECI1, ECI2, EHHADH, ETFA, ETFB, ETFDH, FAAH, FAH, GCAT, GCDH, GCSH,
GLDC, GLS, GLS2, GLUD1, GNPDA1, GNPDA2, GOT1, GOT2, GPT, GPT2, GSTZ1, HAAO, HACL1, HADH, HADHA, HADHB, HAL, HAO1, HAO2, HDC, HGD, HIBADH, HIBCH, HMGCL, HMGCLL1,
HOGA1, HPD, HSD17B10, HSD17B4, IDO1, IDO2, IL4I1, IVD, KMO, KYNU, LDHAL6B, LDHB, LDHC, LDHD, LOC100684709, LOC119868948, LOC119869278, LOC475367, LOC477562, LOC481043, LOC490690, LOC609911, LPIN1, LPIN2, LPIN3,
MCCC2, MTHFS, MTLN, MTRR, NAGK, NOS1, NOS2, NOS3, OAT, OTC, PAH, PCCB, PCK1, PCK2, PEX2, PHYH, PIPOX, PPM1K, PRODH2, PYCR3, QDPR, QPRT, RENBP, SDS, SDSL,
SLC16A3, SLC25A17, SLC25A44, TAT, TDH, TDO2, THA1, UROC1
